cullin-RING ubiquitin ligase complex
Xenopus laevis, Gene Ontology annotations

Any ubiquitin ligase complex in which the catalytic core consists of a member of the cullin family and a RING domain protein; the core is associated with one or more additional proteins that confer substrate specificity.

Identifier: GO:0031461
Synonyms: CRL complex; cullin complex
Parent terms: is a ubiquitin ligase complex
Child terms with annotated genes: anaphase-promoting complex (17); SCF ubiquitin ligase complex (18); Cul2-RING ubiquitin ligase complex (7); Cul3-RING ubiquitin ligase complex (22); Cul5-RING ubiquitin ligase complex (3); Cul7-RING ubiquitin ligase complex (1); Cul4-RING E3 ubiquitin ligase complex (19)
Aspect: cellular component
Evidence codes: IEA electronic annotation

Genes annotated directly: part of, IEA (12):
- anapc11.L (anaphase promoting complex subunit 11 L homeolog)
- cul1.L (cullin 1 L homeolog)
- cul1.S (cullin 1 S homeolog)
- cul2.L (cullin 2 L homeolog)
- cul2.S (cullin 2 S homeolog)
- cul3.L (cullin 3 L homeolog)
- cul3.S (cullin 3 S homeolog)
- cul4a.L (cullin 4A L homeolog)
- cul4a.S (cullin 4A S homeolog)
- cul4b.S (cullin 4B S homeolog)
- cul5.L (cullin 5 L homeolog)
- cul5.S (cullin 5 S homeolog)

Further genes annotated to more specific terms (70):
anapc1.S, anapc10.L, anapc10.S, anapc13.2.L, anapc15.L, anapc16.L, anapc16.S, anapc4.L, anapc5.L, appbp2.L, appbp2.S, arih1.L, ccnf.L, cdc23.L, cdc23.S, cdc26.L, dcaf10.L, dcaf12.L, dcaf12.S, dcaf13.L, dcaf13.S, dcaf8.S, dda1.L, ddb1.S, ddb2.L,
dtl.L, dtl.S, enc1.L, enc1.S, fbxl15.L, fbxl17.L, fbxl5.L, fbxl7.S, fbxo31.L, fbxo31.S, fbxo9.L, fbxo9.S, fbxw5.S, fem1b.L, fem1c.L, klhl12.L, klhl13.L, klhl13.S, klhl15.L, klhl20.L, klhl20.S, klhl21.L, klhl22.L, klhl22.S, klhl25.L,
klhl25.S, klhl40.S, lrrc58.S, mad2l2.S, pef1.L, rbx1.L, rbx1.S, rnf7.L, skp1.L, skp1.S, skp2.L, spop.L, spop.S, spopl.L, spsb3.L, tnfaip1.L, trpc4ap.L, ube2c.L, ube2s.L, ube2s.S
